Transcription factor: Cdc73 (cell division cycle 73, Paf1/RNA polymerase II complex component)
Species: Mus musculus
Database: TransmiR v3, ChIP-seq

Level 1: binding at a predicted promoter (30):
- mmu-mir-688
- mmu-mir-1936
- mmu-mir-139
- mmu-mir-8098
- mmu-mir-1199
- mmu-mir-7653
- mmu-mir-1942
- mmu-mir-8109
- mmu-mir-760
- mmu-mir-5112
- mmu-mir-6917
- mmu-mir-101c
- mmu-mir-8105
- mmu-mir-497a
- mmu-mir-8099-1
- mmu-mir-1190
- mmu-mir-3971
- mmu-mir-1983
- mmu-mir-195a
- mmu-mir-6956
- mmu-mir-5103
- mmu-mir-6541
- mmu-mir-219b
- mmu-mir-5616
- mmu-mir-2861
- mmu-mir-12193
- mmu-mir-6236
- mmu-mir-3960
- mmu-mir-6546
- mmu-mir-6409

Level 2: binding at a promoter supported by high-throughput data (12):
- mmu-mir-1962
- mmu-mir-29b-2
- mmu-mir-29c
- mmu-mir-5122
- mmu-mir-6905
- mmu-mir-6907
- mmu-mir-6958
- mmu-mir-6966
- mmu-mir-6967-1
- mmu-mir-6967-2
- mmu-mir-6979
- mmu-mir-6999
